Relations of Saccharomyces cerevisiae MRPL32 in curated interaction databases, through Pathway Commons

MRPL32 interacts with AFG3 (IntAct/BioGRID) [PMID 16239145, 21610694]; CCR4 (BioGRID) [PMID 29158339]; CCT8 (IntAct) [PMID 19536198]; COX20 (BioGRID) [PMID 27550809]; MRPL10 (IntAct) [PMID 24675956]; MRPL13 (IntAct) [PMID 24675956]; MRPL15 (IntAct) [PMID 24675956]; MRPL16 (IntAct) [PMID 24675956]; MRPL17 (IntAct) [PMID 16554755, 24675956]; MRPL20 (IntAct) [PMID 24675956]; MRPL22 (IntAct) [PMID 24675956]; MRPL23 (IntAct) [PMID 24675956]; MRPL24 (IntAct) [PMID 24675956]; MRPL27 (IntAct) [PMID 24675956]; MRPL28 (IntAct) [PMID 16554755, 24675956]; MRPL3 (IntAct) [PMID 24675956]; MRPL33 (IntAct) [PMID 24675956]; MRPL35 (IntAct/BioGRID) [PMID 16554755, 24675956]; MRPL36 (IntAct) [PMID 24675956]; MRPL38 (IntAct) [PMID 24675956]; MRPL39 (IntAct) [PMID 24675956]; MRPL4 (IntAct) [PMID 24675956]; MRPL40 (IntAct) [PMID 24675956]; MRPL49 (IntAct) [PMID 24675956]; MRPL50 (IntAct) [PMID 24675956].
MRPL32 interacts with MRPL51 (IntAct) [PMID 24675956]; MRPL9 (IntAct) [PMID 24675956]; NAB2 (BioGRID) [PMID 19840948]; SLF1 (BioGRID) [PMID 22271760]; SSA2 (IntAct) [PMID 19536198].
MRPL32 is in a complex with MRPL1 (IntAct) [PMID 14681455, 25609543, 28154081]; MRPL10 (IntAct) [PMID 14681455, 25609543, 28154081]; MRPL11 (IntAct) [PMID 14681455, 25609543, 28154081]; MRPL13 (IntAct) [PMID 14681455, 25609543, 28154081]; MRPL15 (IntAct) [PMID 14681455, 25609543, 28154081]; MRPL16 (IntAct) [PMID 14681455, 25609543, 28154081]; MRPL17 (IntAct) [PMID 14681455, 25609543, 28154081]; MRPL19 (IntAct) [PMID 14681455, 25609543, 28154081]; MRPL20 (IntAct) [PMID 14681455, 25609543, 28154081]; MRPL22 (IntAct) [PMID 14681455, 25609543, 28154081]; MRPL23 (IntAct) [PMID 14681455, 25609543, 28154081]; MRPL24 (IntAct) [PMID 14681455, 25609543, 28154081]; MRPL27 (IntAct) [PMID 14681455, 25609543, 28154081]; MRPL28 (IntAct) [PMID 14681455, 25609543, 28154081]; MRPL3 (IntAct) [PMID 14681455, 25609543, 28154081]; MRPL33 (IntAct) [PMID 14681455, 25609543, 28154081]; MRPL35 (IntAct) [PMID 14681455, 25609543, 28154081]; MRPL36 (IntAct) [PMID 14681455, 25609543, 28154081]; MRPL37 (IntAct) [PMID 14681455, 25609543, 28154081]; MRPL38 (IntAct) [PMID 14681455, 25609543, 28154081]; MRPL39 (IntAct) [PMID 14681455, 25609543, 28154081]; MRPL4 (IntAct) [PMID 14681455, 25609543, 28154081]; MRPL40 (IntAct) [PMID 14681455, 25609543, 28154081]; MRPL44 (IntAct) [PMID 14681455, 25609543, 28154081]; MRPL49 (IntAct) [PMID 14681455, 25609543, 28154081].
MRPL32 is in a complex with MRPL50 (IntAct) [PMID 14681455, 25609543, 28154081]; MRPL51 (IntAct) [PMID 14681455, 25609543, 28154081]; MRPL9 (IntAct) [PMID 14681455, 25609543, 28154081].